BATF3 (basic leucine zipper ATF-like transcription factor 3)
Homo sapiens, ChEA3 tissue library, endocrine glands

Content: genes co-expressed with the factor in samples of this tissue

Co-expressed genes (300):
PVR, SHOX2, ATAD2, E2F1, DTL, HASPIN, TLCD3A, ALYREF, CAVIN1, C4orf46, MCM7, XRCC3, CDK2, DYRK3, NCAPG2, ZNF367, PTGER2, DOHH, MAD2L2, CLCF1, GNG12, TRMT61A, YBX1, TFRC, SET,
SOCS4, ULBP3, RBL1, RP4-814D15.1, MCM10, FAM111B, PSMD8, ZNF787, CDC25A, GPR3, CDC6, PNP, DDX20, RALGAPA1P1, KRT18P54, YWHAG, ZNF887P, KIRREL1, CDCA4, HACD2, HES4, AMD1, RBM24, PTGS2, CDH24,
DUTP2, TICRR, ERCC6L, ZBTB11, NUP58, SGPP1, EZH2, KPNA4, VMA21, IFRD1, MAGEA12, ZNF695, ODC1, M6PR, URB2, RAD23B, H2AX, FANCB, CDKN2A, FANCA, RP11-959I15.1, PAICSP1, MTND4P32, TMSB10, MMP16,
PPP1R18, MTCL3, RP11-330M2.4, PCNA, CCNE2, TMEM201, GPNMB, RCOR1, NOC2L, TUBA1B, NXPH2, USP1, CD70, HELLS, SLBP, SLC3A2, RP11-272L13.4, OCLM, COX6A1P2, MEX3D, S100A2, ZNF35, ZNF878, RRN3, TAF9,
FERMT2, RAD18, ELL, CTBP2P8, MCM5, VCX3B, ZNF146, AC073091.2, CKS1BP3, NFIL3, NCR3LG1, PI4K2A, HMGB1P14, CHAF1A, GEM, MCM2, MYH13, NEMP1, BAZ1B, MAGEC2, SUCLA2P2, RAB8B, CFHR3, MTPN, ATP6V1B2,
RP3-407E4.4, PLEKHF2, NCS1, CYCS, ADM, B3GNT5, POLR3D, SLC35A2, PTBP3, ZNF670, TAF5, ZNF625-ZNF20, PLK4, SLC25A1P5, EREG, E2F3, NUP153, ONECUT2, RP11-30H9.1, MAGEA2B, TOR1B, HIF1A, RP11-575G13.2, YWHAZ, ETF1,
CEND1, CENPM, CXCL2, MAGEA1, RHEB, ZNF680P1, CHD1, LAMP2, CLDND1, RP11-235P11.1, SLC16A1, CELF1, SEC61A2, SLC19A2, PVRIG2P, PPP1R15A, NEU1, AK4, RAD51AP1, RAD17P2, ZNF441, ARL5B, CABLES2, HDGFL1, EXOSC10,
OR2L1P, ZNF473, YES1, UBE2S, RPL21P121, NAMPTP1, HAPLN1, CSAG1, ZNF804A, MAGEA2, ACTG1, GLIPR1, GAS2L3, SLC35F2, RP11-680G24.4, TIPARP, MAGEA3, CTD-2561J22.2, RNF114, RP11-272L13.2, NUFIP2, MTND5P26, SURF4, CH507-236L23.2, CH507-338C24.2,
ZNF281, HOXA11, QSOX2, RP11-1070B7.2, USP36, HNRNPA1P29, PLAUR, TMEM38B, WDR49, CDC42, GPRIN1, DIAPH3, ORC1, RELT, GCNT1P2, CLIC4, H4C14, TRPC4, RP11-225N10.3, VCX3A, CRYZP1, DNA2, PPT1, PEA15, RP11-18B3.2,
SLC39A14, GARS1, CDKN2AIP, C9orf153, ZNF627, DNMT1, AFG2B, ZNF300, ARL8B, STAC, LRRC59, MRPS18BP2, NDUFAF4P1, SAR1A, DONSON, KLHL25, ZNF282, RP11-673E1.3, TET1P1, KYAT1, HEXB, WDR76, KCTD4, TNPO2, TUBB2A,
SNRPEP4, TMPRSS15, PLD6, SPAG5, SERPINB2, RBM27, RFLNB, RLF, RPS26P6, ERF, CERS1, HNRNPK, CTD-2540L5.9, RHOQP1, TUFT1, AC004980.10, CBL, MDFIC, CDC25C, ARL13B, EIF4H, COLGALT1, LRRC66, BRI3, TPBG,
ZC3H12A, KHDRBS3, AC002075.3, RP11-39C10.1, H2AC15, EIF5A2, MASTL, SSR3, SF3A2, MAK16, GNL2, KLF10, CXADR, HRH1, SEMA3C, CTD-2114J12.1, ZDHHC18, RP11-406H23.5, DZIP1L, RAB5IF, ZBTB9, OR2W6P, RP11-45M22.4, LYPD1, MAPKAPK2
